Gene list: short-chain fatty acid metabolic process
Species: Homo sapiens
Database: Harmonizome dataset GO Biological Process Annotations 2015
Description: The chemical reactions and pathways involving fatty acids with a chain length of less than C6. (Gene Ontology, GO_0046459)
Link: http://amigo.geneontology.org/amigo/term/GO:0046459
Set type: biological process

Genes (15):
ACADS, ACOD1, ACOT4, ACSM1, ACSS1, ACSS2, ALDH5A1, MCEE, MMAA, MMUT, OXSM, PCCA, PCCB, THNSL2, TYRP1
